FBXO43 (Homo sapiens): relations recorded in curated interaction databases

FBXO43 interacts with ACLY (BioGRID) [PMID 34645483]; ACTN4 (BioGRID) [PMID 34645483]; ADRM1 (BioGRID) [PMID 34645483]; AHNAK (BioGRID) [PMID 34645483]; ALB (BioGRID) [PMID 34645483]; ANAPC10 (BioGRID) [PMID 34595750]; ANAPC2 (BioGRID) [PMID 34595750]; ARCN1 (BioGRID) [PMID 34645483]; ATIC (BioGRID) [PMID 34645483]; CCT2 (BioGRID) [PMID 34645483]; CCT4 (BioGRID) [PMID 34645483]; CCT5 (BioGRID) [PMID 34645483]; CCT7 (BioGRID) [PMID 34645483]; CCT8 (BioGRID) [PMID 34645483]; CD27 (BioGRID) [PMID 34645483]; CD44 (BioGRID) [PMID 34645483]; CDC20 (BioGRID) [PMID 25161877, 34645483]; CDC23 (BioGRID) [PMID 34595750]; CDC27 (BioGRID) [PMID 25161877]; CDC37 (BioGRID) [PMID 34645483]; CDK1 (BioGRID) [PMID 34645483]; CLTC (BioGRID) [PMID 34645483]; CYFIP2 (BioGRID) [PMID 34645483]; DLST (BioGRID) [PMID 34645483]; DYNC1H1 (BioGRID) [PMID 34645483].
FBXO43 interacts with EEA1 (BioGRID) [PMID 34645483]; EEF1G (BioGRID) [PMID 34645483]; EIF3L (BioGRID) [PMID 34645483]; EPRS1 (BioGRID) [PMID 34645483]; EZR (BioGRID) [PMID 34645483]; FDPS (BioGRID) [PMID 34645483]; FLNB (BioGRID) [PMID 34645483]; FLNC (BioGRID) [PMID 34645483]; GSN (BioGRID) [PMID 34645483]; HNRNPF (BioGRID) [PMID 34645483]; HNRNPH1 (BioGRID) [PMID 34645483]; HSPA1L (BioGRID) [PMID 34645483]; HSPA5 (BioGRID) [PMID 34645483]; HSPA8 (BioGRID) [PMID 34645483]; HSPA9 (BioGRID) [PMID 34645483]; LMNA (BioGRID) [PMID 34645483]; MYH9 (BioGRID) [PMID 34645483]; NAMPT (BioGRID) [PMID 34645483]; NUDC (BioGRID) [PMID 34645483]; OGA (BioGRID) [PMID 34645483]; PCMT1 (BioGRID) [PMID 34645483]; PCNA (BioGRID) [PMID 34645483]; PDCD6IP (BioGRID) [PMID 34645483]; PFKP (BioGRID) [PMID 34645483]; PLEC (BioGRID) [PMID 34645483].
FBXO43 interacts with PPP2R1A (IntAct/BioGRID) [PMID 32296183]; PRDX1 (BioGRID) [PMID 34645483]; PSMC1 (BioGRID) [PMID 34645483]; PSMD2 (BioGRID) [PMID 34645483]; RANGAP1 (BioGRID) [PMID 34645483]; RBM28 (BioGRID) [PMID 34645483]; RNF123 (BioGRID) [PMID 29676528, 34645483]; RNH1 (BioGRID) [PMID 34645483]; RPN1 (BioGRID) [PMID 34645483]; RPS27A (BioGRID) [PMID 34645483]; RPS3 (BioGRID) [PMID 34645483]; SARS1 (BioGRID) [PMID 34645483]; SKP1 (IntAct/BioGRID) [PMID 32296183]; SLC25A12 (IntAct/BioGRID) [PMID 30021884]; STIP1 (BioGRID) [PMID 34645483]; TCP1 (BioGRID) [PMID 34645483]; TFRC (BioGRID) [PMID 34645483]; TLN1 (BioGRID) [PMID 34645483]; TMPO (BioGRID) [PMID 34645483]; TUFM (BioGRID) [PMID 34645483]; VCP (BioGRID) [PMID 34645483].
FBXO43 is in a complex with CUL1 (IntAct) [PMID 14681455, 15520277, 34445249, 36937431]; RBX1 (IntAct) [PMID 14681455, 15520277, 34445249, 36937431]; SKP1 (IntAct) [PMID 14681455, 15520277, 34445249, 36937431].